# nodulus 3 posterior domain

Organism: Drosophila melanogaster
Source: Alliance of Genome Resources curated wild-type expression

Large, posterior domain of nodulus 3 in the adult brain.

Genes expressed here (1):
- dnc (dunce): (adult stage, in situ reporter) PMID:28076795

Identifier: FBbt:00111055
Synonyms: NO3P; nodulus subcompartment 3 posterior domain; nodulus subunit III posterior domain; posterior compartment of NO3
Parent terms: is a nodulus domain; part of nodulus 3
